abnormal CNS synapse formation
Mus musculus, Mouse Genome Informatics, Mammalian Phenotype annotations of single-gene genotypes

any anomaly in the process of generating the initial connections between an axon and effector tissue or neuron

Identifier: MP:0004996
Parent terms: is a abnormal nervous system development
Child terms with annotated genes: delayed CNS synapse formation (4); increased CNS synapse formation (3); decreased CNS synapse formation (22)

Genes whose perturbation gives this phenotype (10):
- Bcl2l2 (BCL2-like 2): Bcl2l2<Gt(ROSA)41Sor>/Bcl2l2<Gt(ROSA)41Sor> PMID:18551174
- Cacng2 (calcium channel, voltage-dependent, gamma subunit 2): Cacng2<stg>/Cacng2<stg> PMID:17070505; Cacng2<stg>/Cacng2<stg> PMID:8229188
- Chrm1 (cholinergic receptor, muscarinic 1, CNS): Chrm1<tm1Nmn>/Chrm1<tm1Nmn> PMID:15721569
- Grid2 (glutamate receptor, ionotropic, delta 2): Grid2<ho-Nancy>/Grid2<ho-Nancy> PMID:11672610; Grid2<ho-4J>/Grid2<ho-4J> PMID:11672610; Grid2<tm1Mim>/Grid2<tm1Mim> PMID:7736576; 1 more
- Iqsec2 (IQ motif and Sec7 domain 2): Iqsec2<em1Csbg>/Iqsec2<+> PMID:31439632
- Lzts1 (leucine zipper, putative tumor suppressor 1): Lzts1<tm1Kso>/Lzts1<tm1Kso> PMID:26490870
- Nrn1 (neuritin 1): Nrn1<tm1.2Ndiv>/Nrn1<tm1.2Ndiv> PMID:22190461
- Shank1 (SH3 and multiple ankyrin repeat domains 1): Shank1<tm1Shng>/Shank1<tm1Shng> PMID:18272690
- Syn1 (synapsin I): Syn1<tm1Noh>/Syn1<tm1Noh> PMID:8557745; Syn1<tm2Noh>/Syn1<tm2Noh> PMID:8557745
- Tor1a (torsin family 1, member A (torsin A)): Tor1a<tm1Wtd>/Tor1a<+> PMID:26183317

Further genes annotated to more specific terms (26):
Cbln1os, nd, Arhgef5, Stau1, Mecp2, Agrn, Pura, Srpx2, Atp6v0a1, Nexmif, Kalrn, Cc2d1a, Actl6b, Rem2, Hapln4, Lrrtm4, Ip6k3, Nptn, Nlgn3, Smc3, Syn2, Chrna7, Phyhipl, Cav1, Stau2,
Klk8
